# ptp4a1

Organism: Homo sapiens
Source: Harmonizome dataset GeneRIF Biological Term Annotations
Set type: biological term
Association: gene-biological term associations from literature-supported statements describing functions of genes
Measurement: association by literature curation

protein tyrosine phosphatase type IVA, member 1. This gene encodes a member of a small class of prenylated protein tyrosine phosphatases (PTPs), which contain a PTP domain and a characteristic C-terminal prenylation motif. The encoded protein is a cell signaling molecule that plays regulatory roles in a variety of cellular processes, including cell proliferation and migration. The protein may also be involved in cancer development and metastasis. This tyrosine phosphatase is a nuclear protein, but may associate with plasma membrane by means of its prenylation motif. Pseudogenes related to this gene are located on chromosomes 1, 2, 5, 7, 11 and X. [provided by RefSeq, Jun 2013] (NCBI Entrez Gene Database, 7803)

Genes (4):
PTP4A1, PTP4A2, PHF3, PTP4A3
